Set: nuclear positioning variant WBPhenotype:0000511
Species: Caenorhabditis elegans
Database: WormEnrichr library Phenotypes WormBase 2018
Set type: genes associated with a phenotype

Genes (30):
gpb-1, dhc-1, clip-1, noca-1, gpb-2, egal-1, puf-10, bicd-1, eff-1, unc-84, unc-73, vab-10, rsef-1, F55C7.2, amph-1, nud-2, mab-5, dlc-1, puf-6, lis-1, 21ur-7788, pold-1, puf-5, puf-9, unc-53,
unc-83, 21ur-9557, F52A8.1, unc-6, puf-7
